# DCEBIO

Organism: Homo sapiens
Source: Probes & Drugs

Targets (15):
- PMP22 (peripheral myelin protein 22): biochemical pActivity 4.07
- MEN1 (menin 1): biochemical pActivity 4.4
- CYP3A4 (cytochrome P450 family 3 subfamily A member 4): biochemical pActivity 4.9
- NFKB1 (nuclear factor kappa B subunit 1): biochemical pActivity 5.45
- AMPC: biochemical pActivity 6.25
- BLM (BLM RecQ like helicase): biochemical pActivity 7.8
- KCNN4 (potassium calcium-activated channel subfamily N member 4): agonist; biochemical pActivity 6.1
- LMNA (lamin A/C): biochemical pActivity 6.57
- KCNN3 (potassium calcium-activated channel subfamily N member 3): agonist; biochemical pActivity 4.9
- KCNN2 (potassium calcium-activated channel subfamily N member 2): agonist; biochemical pActivity 4.6
- CYP1A2 (cytochrome P450 family 1 subfamily A member 2): biochemical pActivity 6.6
- CYP2D6 (cytochrome P450 family 2 subfamily D member 6 (gene/pseudogene)): biochemical pActivity 4.9
- KMT2A (lysine methyltransferase 2A): biochemical pActivity 4.4
- SMN1 (survival of motor neuron 1, telomeric): biochemical pActivity 5.5
- TSHR (thyroid stimulating hormone receptor): biochemical pActivity 4.5
